Erythroid progenitor cell, Blood, Leukemia
Mus musculus, CellMarker 2.0

Cell Ontology: CL:0000038
Papers: Gata2-L359V impairs primitive and definitive hematopoiesis and blocks cell differentiation in murine chronic myelogenous leukemia model. Cell death & disease 2021 (PMID 34078881)
Tissue: Blood
Condition: Leukemia

Marker genes (2):
- Adgre1 (adhesion G protein-coupled receptor E1): experiment (PMID 34078881)
- Csf1r (colony stimulating factor 1 receptor): experiment (PMID 34078881)
